Organism: Mus musculus
Source: MSigDB 2026.2.Mm, GO molecular function

Members (5):
- Alad (aminolevulinate, delta-, dehydratase)
- Plscr1l1 (phospholipid scramblase 1 like 1)
- Plscr1 (phospholipid scramblase 1)
- Plscr3 (phospholipid scramblase 3)
- Plscr2 (phospholipid scramblase 2)

Gene set: GOMF_LEAD_ION_BINDING
lead ion binding
Exact source: GO:0032791
